# HP_PHONIC_TICS

Organism: Homo sapiens
Source: MSigDB 2026.2.Hs, Human Phenotype Ontology

Phonic tics. Tics are defined as movements or sounds that resemble physiological motor behaviors, but are typically inopportune to social context and appear sudden, repetitive, and often exaggerated. Tic vocalizations commonly termed vocal or phonic tics may include any possible sound (eg, sniffing, coughing, throat clearing, whistling, or grunting), word, or sentence and are most commonly encountered within the spectrum of primary tic disorders, as Tourette syndrome. [PMID:31651053]

Members (7):
GNB1, HDC, MOCS3, PANK2, SLITRK1, SLITRK2, VPS13A

Exact source: HP:0100035
